WAY-273348
Homo sapiens, Probes & Drugs

Targets (8):
- POLB (DNA polymerase beta): biochemical pActivity 5.9
- FTL (ferritin light chain): biochemical pActivity 4.65
- MAPT (microtubule associated protein tau): biochemical pActivity 4.68
- MEN1 (menin 1): biochemical pActivity 4.85
- SKN-1: biochemical pActivity 4.37
- PKM (pyruvate kinase M1/2): biochemical pActivity 4.45
- NPSR1 (neuropeptide S receptor 1): biochemical pActivity 4.6
- KMT2A (lysine methyltransferase 2A): biochemical pActivity 4.85
